spastic ataxia 4
Homo sapiens, GenCC gene-disease validity submissions

Identifier: MONDO:0013354

Genes (1):
- MTPAP (mitochondrial poly(A) polymerase): strong (autosomal recessive, Labcorp Genetics (formerly Invitae)) PMID:20970105 PMID:24651433; supportive (autosomal recessive, Orphanet) PMID:20970105; strong (autosomal recessive, PanelApp Australia) PMID:20970105 PMID:25008111
